Gene group: Clc plasma membrane chloride channel subunits (CLC-F)
Species: Drosophila melanogaster
Database: FlyBase gene groups
Identifier: FBgg0000562
Parent terms: subgroup of Voltage-gated chloride channel subunits (CL-VG)

Members (1):
- ClC-a (Chloride channel-a)
